# striated muscle tissue development

Organism: Homo sapiens
Source: Gene Ontology annotations
Aspect: biological process
Evidence codes: IBA biological aspect of ancestor; IEA electronic annotation

The process whose specific outcome is the progression of a striated muscle over time, from its formation to the mature structure. Striated muscle contain fibers that are divided by transverse bands into striations, and cardiac and skeletal muscle are types of striated muscle. Skeletal muscle myoblasts fuse to form myotubes and eventually multinucleated muscle fibers. The fusion of cardiac cells is very rare and can only form binucleate cells.

Genes annotated directly (2):
- TGFB2 (transforming growth factor beta 2): involved in, IEA
- PGM5 (phosphoglucomutase 5): involved in, IBA

Further genes annotated to more specific terms (203):
ABL1, ACTA1, ACTC1, ACTN2, ACVR1, ADAMTS9, ADPRHL1, AKAP13, ALPK2, ALPK3, ANKRD1, ASB2, BMP10, BMP2, BMP4, BMP5, BMP7, BMPR1A, CACNA1G, CACYBP, CALR, CARMN, CASQ1, CAV1, CAV2,
CBY1, CCNB1, CCNT2, CDK1, CFLAR, CHRNA1, CHRND, CNTNAP1, COL6A1, CSRP3, CXADR, DIPK2A, DLL1, DLL4, DMD, DSG2, DSP, EDNRA, EEF2, EGR2, ENG, FER1L6, FES, FGFR2, FHL2,
FHOD3, FKBP1A, FOXH1, FOXL2, FOXP2, GATA4, GATA5, GATA6, GJA1, GJA5, GJB6, GREM1, HAND1, HCN4, HEY1, HEY2, HOPX, ID2, IGSF8, IRX3, ISL1, KDM6B, KLHL40, KLHL41, KRAS,
LEMD2, LMOD3, LRP2, LRRC10, MAML1, MBD1, MBD2, MBD3, MED1, MEF2C, MEGF10, MEIS1, MESP1, MIR195, MIR199A1, MIR19B1, MIR23A, MIR24-1, MSC, MSTN, MSX1, MSX2, MT-RNR1, MYBPC3, MYF5,
MYF6, MYH11, MYH14, MYH15, MYH6, MYH7, MYL11, MYL2, MYL3, MYL6, MYL6B, MYL7, MYLK2, MYLK3, MYOCD, MYOD1, MYOG, MYOM1, MYOM2, MYORG, MYOZ1, MYOZ2, MYOZ3, NDRG4, NDUFV2,
NEB, NEBL, NEURL1, NKX2-5, NKX2-6, NOG, NOTCH1, NOTCH2, NPHS1, NPPA, NPPB, NRAP, NRG1, OBSL1, PAX7, PDGFRA, PDGFRB, PDLIM5, PKP2, PLEC, POPDC1, POU4F1, PPP3CA, PPP3CB, PRICKLE1,
PRMT1, PROX1, RBP4, RBPJ, RCAN1, RTL1, RYR1, RYR2, S1PR1, SCN5A, SELENON, SEMA3C, SGCD, SGCG, SGCZ, SHOX2, SIK1, SIRT6, SIX1, SIX4, SKI, SKIL, SLC8A1, SMAD1, SMAD4,
SMAD5, SMAD7, SORBS2, SVIL, TBX18, TBX2, TBX20, TBX3, TBX5, TCAP, TCF21, TGFB1, TGFBR1, TGFBR3, TNNC1, TNNI3, TNNT2, TPM1, TTN, VEGFA, VPS54, VRK3, WNT3A, WT1, ZBTB18,
ZFPM1, ZFPM2, ZIC3

Identifier: GO:0014706
Parent terms: is a muscle tissue development
Child terms with annotated genes: pulmonary myocardium development (1); skeletal muscle tissue development (65); cardiac muscle tissue development (146)
